Organism: Mus musculus
Source: DIANA-TarBase v9

Targets supported by HITS-CLIP (30):
Acap2, Ago2, Arih1, C1galt1, Casd1, Cpped1, Fam107b, Fem1b, Foxp1, Gimap3, Gramd1b, Hdac7, Lats1, Llgl2, Micall1, Mlec, Notch1, Nrbp1, Nsd1, Phf19, Pip4p2, Rplp0, Slc1a5, Slc25a12, Smad7,
Smarcd2, Smc2, Smim30, Stam2, Stat1

microRNA: mmu-miR-130c
